Imperforate anus
Homo sapiens, Enrichr library Rare Diseases AutoRIF ARCHS4 Predictions

Set type: genes associated with a disease
Resource: https://amp.pharm.mssm.edu/geneshot/

Genes (200):
ABL1, ABR, ACAP3, ACIN1, ADGRB2, ADGRL1, AGAP1, AGAP3, AGRN, AKT1, ANAPC2, ANKRD52, AP3D1, APP, ARFGAP1, ARHGAP35, ARHGEF11, ARHGEF17, ARVCF, ATN1, ATP13A2, ATRN, ATXN2L, ATXN7L3, B4GALNT4,
BAG6, BCAR1, BTBD2, CAMSAP3, CARM1, CCAR2, CCDC85C, CDC42BPB, CDK16, CELSR2, CENPB, CEP170B, CHERP, CIC, CLIP2, CLPTM1, CLSTN3, CNOT12, CNOT3, COL18A1, CSNK1E, CSNK1G2, CTB-50L17.10, CTIF, CTNND1,
DAB2IP, DAG1, DCHS1, DCTN1, DDR1, DGCR2, DNAJB2, DNAJC5, DVL3, DYNC1H1, DYNLL2, EP400, EPHB4, EPN1, ERF, EXOC7, FAM168A, FAM168B, FBRSL1, FBXL19, FOXP4, FSCN1, GAA, GDI1, GIT1,
GNB1, GPR107, GSK3A, GTF3C1, HCFC1, HNRNPUL1, HS6ST1, HTT, INF2, INPPL1, INTS1, KDM5C, KHSRP, KLC2, KMT2B, LLGL1, LMTK3, LRP3, LRP5, LSM14B, LZTS2, MAP3K10, MAPK8IP3, MAPKBP1, MEGF8,
MGRN1, MINK1, MLLT1, MOGS, MPRIP, MTA1, MTCL2, MTSS2, NACC1, NCOR2, NDST1, NEO1, NEURL4, NFE2L1, NISCH, NLGN2, NPIPA1, NUMA1, OBSL1, PACS2, PBX2, PCNX3, PHRF1, PIK3R2, PIP5K1C,
PKD1, PKD1P1, PLCG1, PLEKHG5, PLEKHM2, PLXNA1, PLXNB1, PLXNB2, POLR2A, PPFIA3, PPP1R12C, PPP1R9B, PPP6R2, PRR12, PRRC2A, PRRC2B, PTK7, PTMS, PTOV1, PTPN23, PTPRS, RAB11FIP3, RAI1, RALGDS, RERE,
REXO1, RNF40, RP11-958N24.1, SBF1, SCAF1, SCRIB, SELENON, SGSM2, SH3GLB2, SH3PXD2A, SIN3B, SKI, SLC12A4, SMARCD1, SMG5, SNRNP70, SPTAN1, SPTBN1, SPTBN2, SRCAP, SREBF2, SRRM2, STRN4, SYMPK, SYNGAP1,
TAOK2, TBC1D9B, TMEM184B, TMEM259, TMEM63B, TNPO2, TNRC18, TRIM28, TSC2, TTYH3, U2AF2, UBA1, ULK1, UPF1, VAV2, ZBTB12, ZC3H7B, ZCCHC14, ZMIZ2, ZNF205, ZNF316, ZNF358, ZNF768, ZNF865, ZSWIM8
